# Ncor2 (nuclear receptor co-repressor 2)

Organism: Mus musculus
Source: RegNetwork

Targets (8):
- Rbpj (recombination signal binding protein for immunoglobulin kappa J region)
- Pou5f1 (POU domain, class 5, transcription factor 1)
- Hdac5 (histone deacetylase 5)
- Nr1i3 (nuclear receptor subfamily 1, group I, member 3)
- Nr6a1 (nuclear receptor subfamily 6, group A, member 1)
- Rbpjl (recombination signal binding protein for immunoglobulin kappa J region-like)
- Ddx20 (DEAD box helicase 20)
- Sirt1 (sirtuin 1)
